Cell type: Effector T(Teff) cell, Heart
Species: Mus musculus
Database: CellMarker 2.0
Cell Ontology: CL:0000911
Papers: Single-Cell RNA Sequencing Identifies Intra-Graft Population Heterogeneity in Acute Heart Allograft Rejection in Mouse. Frontiers in immunology 2022 (PMID 35222420)
Tissue: Heart
Condition: normal

Marker genes (3):
- Ifng (interferon gamma): experiment (PMID 35222420)
- Tnf (tumor necrosis factor): experiment (PMID 35222420)
- Zeb2 (zinc finger E-box binding homeobox 2): experiment (PMID 35222420)
